GO term: negative regulation of G protein-coupled receptor signaling pathway
Species: Schizosaccharomyces pombe
Database: Gene Ontology annotations
Description: Any process that stops, prevents, or reduces the frequency, rate or extent of G protein-coupled receptor signaling pathway.
Identifier: GO:0045744
Synonyms: down regulation of G-protein coupled receptor protein signaling pathway; down-regulation of G-protein coupled receptor protein signaling pathway; downregulation of G-protein coupled receptor protein signaling pathway; negative regulation of G protein coupled receptor protein signaling pathway; negative regulation of G protein coupled receptor protein signalling pathway; negative regulation of G-protein coupled receptor protein signaling pathway
Parent terms: is a regulation of G protein-coupled receptor signaling pathway; is a negative regulation of signal transduction
Regulates: negatively regulates G protein-coupled receptor signaling pathway
Child terms with annotated genes: negative regulation of adenylate cyclase-activating G protein-coupled receptor signaling pathway (5)
Aspect: biological process
Evidence codes: IBA biological aspect of ancestor

Genes annotated directly (1):
- rgs1 (G-protein-signaling regulator Rgs1): involved in, IBA

Further genes annotated to more specific terms (5):
- atf1 (Atf-CREB family transcription factor Atf1)
- cgs1 (cAMP-dependent protein kinase regulatory subunit Cgs1)
- cgs2 (dual-specifity cAMP/cGMP phosphodiesterase Cgs2)
- pcr1 (DNA-binding transcription factor Pcr1)
- sck1 (serine/threonine protein kinase S6K family Sck1)
